Organism: Canis lupus familiaris
Source: Gene Ontology annotations
Aspect: biological process
Evidence codes: IEA electronic annotation

Genes annotated directly (1):
- OXGR1 (oxoglutarate receptor 1): involved in, IEA

GO term: positive regulation of vascular associated smooth muscle contraction
Any process that activates or increases the frequency, rate or extent of vascular smooth muscle contraction.
Identifier: GO:1904695
Synonyms: positive regulation of vascular smooth muscle contraction; up regulation of vascular smooth muscle contraction; up-regulation of vascular smooth muscle contraction; upregulation of vascular smooth muscle contraction
Parent terms: is a regulation of vascular associated smooth muscle contraction; is a positive regulation of vasoconstriction; is a positive regulation of smooth muscle contraction
Regulates: positively regulates vascular associated smooth muscle contraction
